# cell migration involved in vasculogenesis

Organism: Sus scrofa
Source: Gene Ontology annotations
Aspect: biological process
Evidence codes: IEA electronic annotation

The orderly movement of a cell from one site to another that will contribute to the differentiation of an endothelial cell that will form de novo blood vessels and tubes.

Genes annotated directly (1):
- PDGFRB (platelet derived growth factor receptor beta): involved in, IEA

Identifier: GO:0035441
Parent terms: is a cell migration; part of vasculogenesis
